Pelecanoides georgicus: curated Gene Ontology annotations
Source: UniProt-GOA
Evidence codes: ISS sequence or structural similarity

mitochondrial inner membrane (cellular component, GO:0005743)
- MT-CYB (Cytochrome b): located in, ISS
